Compound: BAY-K-8644
Species: Homo sapiens
Database: DSigDB
Evidence: PubChem bioassay activity

Targets (1):
- TDP1 (tyrosyl-DNA phosphodiesterase 1): Potency 12.314 uM; Potency 17.394 uM; Potency 18.3564 uM
